Relations of Homo sapiens NRF1 in MSigDB transcription factor motif sets, through Pathway Commons

NRF1 controls expression of AATF; ABCB6; ABCC5; ABCF3; ABHD10; ABHD14B; ABHD18; ABHD5; ABI1; ABI2; ACIN1; ACOT13; ACTB; ACTR1A; ADAM10; ADO; AFG2B; AFG3L1P; AGER; AGFG2; AGO1; AIFM1; AIMP2; AIP; AKAP13.
NRF1 controls expression of AKAP8; AKIP1; AKIRIN2; AKR7A2; AKT1S1; AKT2; ALG5; ALG6; ALG8; ALKBH5; ANAPC16; ANP32A; AOPEP; AP1G2; AP1M1; AP1S1; AP2A1; APBB3; ARAF; ARF4; ARF6; ARFGAP3; ARHGEF15; ARID4A; ARMC2.
NRF1 controls expression of ARMC6; ARMC8; ARPC2; ARPC5; ARRB2; ARRDC3; ARSK; ASB8; ASIC1; ASRGL1; ASZ1; ATAD3A; ATF5; ATF7IP; ATM; ATP2C1; ATP5F1C; ATP5F1D; ATP5MC2; ATP5MC3; ATP5MG; ATP5MJ; ATP5PO; ATP6V0D1; ATP6V1D.
NRF1 controls expression of ATXN7L2; AURKA; B9D1; B9D2; BAD; BAG1; BAG4; BAG6; BANP; BASP1; BCCIP; BCKDHA; BCL7A; BCLAF1; BLOC1S2; BMPR2; BMT2; BRD2; BRK1; BSN; BTBD3; BTBD8; C14orf119; C14orf178; C15orf40.
NRF1 controls expression of C21orf58; C22orf23; C2CD6; C2orf15; C2orf73; C6orf136; C9orf163; CACNA1B; CACUL1; CAPN7; CAPNS1; CARF; CARNMT1; CASK; CASKIN2; CASP2; CBFB; CBLL1; CBR1; CBR3; CBX5; CBX6; CBY1; CCAR1; CCDC106.
NRF1 controls expression of CCDC107; CCDC12; CCDC150; CCDC171; CCDC47; CCDC87; CCDC93; CCDC97; CCNA2; CCNF; CCNI; CCNJL; CCR10; CCS; CCT3; CCT5; CD320; CDC5L; CDK10; CDK16; CDK19; CDK2AP2; CDKN2B; CDS2; CDV3.
NRF1 controls expression of CENPBD1P; CENPI; CENPO; CEP19; CFAP20DC; CFAP44; CFL1; CHCHD4; CHERP; CHL1; CHMP2A; CHMP3; CHMP5; CIPC; CIRBP; CIRBP-AS1; CISD1; CKLF; CKS1B; CKS2; CLCN2; CLEC18C; CLGN; CLOCK; CLPX.
NRF1 controls expression of CMTR1; CNIH1; CNKSR2; CNOT1; CNOT4; CNOT9; CNP; CNPPD1; CNTNAP1; CNTROB; COG6; COQ3; CORT; COX6C; COX7A2L; CPNE1; CPSF3; CPSF4; CRIPT; CRK; CRMP1; CRTC1; CRY1; CSDE1; CSNK2B.
NRF1 controls expression of CSTF1; CTCF; CTDNEP1; CTSF; CXCR4; CYB561D2; CYP2R1; CYP7B1; DAD1; DAW1; DAZAP1; DCAF8; DCTN4; DCTN5; DDIT3; DDX39B; DDX3X; DDX42; DENND2B; DENND5A; DENND6A; DFFB; DHX9; DIDO1; DISP2.
NRF1 controls expression of DMXL2; DNAI1; DNAI4; DNAJA1; DNAJA3; DNAJB12; DNAJB9; DNAJC11; DNAJC3; DNM3; DNMT1; DOK6; DPF2; DPYSL2; DRG1; DSN1; DTL; DUSP6; DVL2; DYNLRB2; DYNLT1; E2F6; EBP; EDEM2; EDEM3.
NRF1 controls expression of EED; EFCAB11; EGLN2; EHD1; EID1; EID2; EID2B; EIF1; EIF1AX; EIF2A; EIF2B3; EIF2S1; EIF2S2; EIF3A; EIF3K; EIF5A; EIF5B; ELOVL4; ELP5; ELP6; EMSY; ENOPH1; EPM2AIP1; ERCC6; ERG28.
NRF1 controls expression of ERGIC3; ERRFI1; ESCO1; ESF1; ESRP2; EWSR1; EXOC8; EXOG; EXOSC2; EXOSC5; EXOSC8; FADD; FAM120C; FAM133B; FAM13B; FAM219A; FAM219B; FAM222B; FARSB; FASTKD2; FBXO15; FBXO5; FCHSD2; FGF12; FGFR1OP2.
NRF1 controls expression of FHOD1; FKBP2; FMC1; FMR1; FNBP4; FOS; FOXA3; FOXO4; FPGT; FTSJ3; FUS; FUT11; FUT8; FXR2; FYTTD1; GABPB2; GABRB1; GART; GATD3; GDPD1; GEMIN2; GEMIN4; GEN1; GET1; GIN1.
NRF1 controls expression of GIT2; GJB1; GMNN; GNG10; GOLGA1; GOLGA4; GOPC; GPANK1; GPATCH11; GPC2; GPR137; GPR85; GRB2; GRIN2B; GRK5; GSS; GTF2A1; GTF2A1L; GTF2E2; GTF2F1; GTF3C1; GTF3C2; H1-2; HACD3; HAPSTR1.
NRF1 controls expression of HDX; HERC4; HEXIM1; HIBADH; HIGD2A; HILPDA; HINT1; HMMR; HNRNPA1; HNRNPDL; HNRNPH1; HNRNPL; HOOK3; HOXC4; HOXC6; HSDL2; HSPA4L; HSPB9; HSPD1; HSPE1; HTN1; ICMT; ICMT-DT; IDH3G; IFT27.
NRF1 controls expression of IFT80; IL4I1; ILF3; ILVBL; ING2; INO80C; INTS11; INTS13; INTS2; INTS3; INTS5; IPO11; IPO9; IRF2BPL; ISCU; ITCH; ITGB1BP1; IWS1; JAG1; JAGN1; JAK2; KANSL1L; KANSL3; KAT2A; KAT7.
NRF1 controls expression of KBTBD2; KCNK5; KCTD13; KDM1A; KDM2A; KDM3A; KDM4C; KDM5C; KIF3A; KIF5B; KIFAP3; KIN; KLHL10; KPNA1; KTN1; L1CAM; LAMTOR3; LENG8; LETMD1; LIG3; LIN37; LMO3; LRCH3; LRP1; LRP2BP.
NRF1 controls expression of LRRIQ3; LSM1; LSM12; LSM2; LYST; MACROD2; MAD2L1; MAGED1; MAGED2; MAGEE1; MAGEE2; MAGI1; MAGIX; MAP2K2; MAP2K7; MAP3K11; MAP4K1; MAP7D2; MAPK7; MAPKAP1; MAPRE3; MAPT; MAX; MAZ; MBD3.
NRF1 controls expression of MCM4; MCRS1; MDH1B; MECP2; MED11; MED25; MED26; MEF2B; MEPCE; MFSD13A; MFSD8; MFSD9; MIB1; MIER1; MINK1; MITD1; MKNK1; MLH1; MLH3; MLST8; MLX; MOCS2; MOK; MORC3; MORF4L2.
NRF1 controls expression of MORN5; MPDU1; MRI1; MRPL14; MRPL17; MRPL22; MRPL30; MRPL36; MRPL45; MRPL49; MRPS18B; MRPS9; MRTFB; MSH4; MST1; MTCH2; MTFMT; MTFR1; MTPN; MTRFR; MXD3; MYL12A; MZT2B; NAA15; NAA25.
NRF1 controls expression of NAA35; NAE1; NAPB; NAPG; NARF; NAT8L; NBEA; NBPF3; NCAPD3; NCAPH; NCBP1; NDN; NDRG3; NDUFA13; NDUFA5; NDUFA8; NDUFAF5; NDUFB8; NDUFS6; NEK8; NEUROD1; NF1; NFAT5; NFYA; NNAT.
NRF1 controls expression of NOA1; NOB1; NOP16; NPAT; NPDC1; NPM1; NPRL2; NR0B1; NR1D1; NR2C1; NR2C2AP; NRGN; NT5C3B; NT5DC2; NUBP1; NUDT10; NUDT11; NUDT4; NUP107; NUP62; OARD1; OAZ2; OGA; OMA1; ONECUT1.
NRF1 controls expression of OSER1; OSTC; OTUD6B; OVOL1; P4HA1; PABIR1; PABPC1; PACC1; PACRG; PAGR1; PAIP2; PALB2; PALS1; PAMR1; PAQR4; PARP3; PARS2; PAXBP1; PCCB; PCGF1; PCGF6; PCIF1; PCNA; PCNT; PCSK1N.
NRF1 controls expression of PCYT2; PDCD2L; PDCD6IP; PDCL3; PDE7A; PDLIM7; PDRG1; PDXDC1; PEX11G; PEX16; PFDN1; PGAP1; PGLS; PGRMC2; PHAF1; PHC3; PHF1; PHF12; PHF23; PHKG2; PHLPP1; PIAS1; PIAS4; PIGF; PIGV.
NRF1 controls expression of PIGX; PIM3; PINK1; PITHD1; PKD2L2; PLEKHA1; PLK4; PLOD3; PMS2; PNRC1; POLA1; POLA2; POLH; POLR2A; POLR2B; POLR2F; POLR2H; POMT1; POP7; POU2F1; POU4F2; PPM1A; PPM1D; PPME1; PPP1CB.
NRF1 controls expression of PPP1R10; PPP1R12A; PPP1R12B; PPP1R15B; PPP2CA; PPP4R4; PRDX4; PREB; PRKAR2A; PRKDC; PRKN; PRPF3; PRPF6; PRRG1; PSD; PSENEN; PSMA4; PSMC5; PSPC1; PSTK; PTCD1; PTGES3; PTGR2; PTMA; PTPN2.
NRF1 controls expression of QPCTL; RAB10; RAB18; RAB1B; RAB35; RAB3IP; RABGAP1; RABGGTB; RABIF; RAD21; RAD23B; RALBP1; RALGAPB; RANBP3; RASA1; RASSF1; RAVER1; RBBP7; RBBP8; RBM12; RBM14; RBM4B; RDH10; REEP4; RETREG2.
NRF1 controls expression of RFXANK; RFXAP; RGL1; RHBDD3; RHOA; RHPN1; RHPN1-AS1; RILPL1; RMDN1; RNF111; RNF123; RNF149; RNF19B; RNF216; RNF40; RNF8; RPL5; RPL7; RPRD2; RPS16; RPS23; RPS29; RRP9; RSPH14; RSU1.
NRF1 controls expression of RTBDN; RTCA; RTCB; RTF1; RTKN2; RTN3; RUNX1T1; RWDD1; RXRB; SAE1; SAFB; SAMD10; SAMD8; SAP18; SART3; SAYSD1; SBDS; SBF2; SCAF11; SCAMP2; SCAMP3; SDCCAG8; SDHA; SDR39U1; SEC14L1.
NRF1 controls expression of SEC24C; SEH1L; SELENOI; SELENOT; SENP1; SENP7; SERP1; SESN1; SET; SF1; SGCB; SHC1; SHMT2; SIKE1; SIRT6; SIX5; SKIC3; SLC16A13; SLC25A3; SLC25A51; SLC2A4; SLC35A4; SLC35B3; SLC35D1; SLC39A7.
NRF1 controls expression of SLC3A2; SLC46A1; SLC4A2; SLC66A1; SLC6A7; SLC7A10; SLC9A5; SMAD5; SMARCA5; SMARCB1; SMARCD3; SMC4; SMC5; SMC6; SMG6; SMIM11; SMPD4; SNAP29; SNAPC1; SND1; SNHG29; SNRNP70; SNRPD2; SNRPN; SNURF.
NRF1 controls expression of SNW1; SNX12; SOCS4; SON; SORCS3; SP8; SPINT2; SPOP; SPRY4; SPTY2D1; SRPK1; SRR; SRRM1; SRRM2; SRSF1; SRSF2; SRSF7; SRSF9; SSBP4; SSH2; SSR4; STAG1; STAG2; STAG3; STARD10.
NRF1 controls expression of STIM2; STK31; STK38; STT3B; STX12; STX8; SUFU; SUGP2; SYMPK; SYNGR4; SZRD1; TAF7; TAOK1; TAOK2; TBC1D15; TBC1D17; TBC1D32; TBC1D5; TBCCD1; TCF25; TCTA; TDG; TDP1; TDP2; TDRD1.
NRF1 controls expression of TECR; TENT2; TEX264; THAP11; THAP12; THAP5; TIA1; TIAL1; TIGAR; TIGD6; TIMM21; TMED4; TMED5; TMEM106B; TMEM106C; TMEM108; TMEM115; TMEM143; TMEM161B; TMEM179; TMEM184B; TMEM185A; TMEM187; TMEM255A; TMEM30A.
NRF1 controls expression of TMEM38B; TMEM43; TMEM50A; TMF1; TMOD3; TMTC2; TNKS2; TOLLIP; TOMM7; TOP1; TOPORS; TRAF3IP1; TRAPPC1; TRAPPC3; TRIM28; TRIM37; TRIM39; TRMT11; TSACC; TSC22D1; TSEN2; TSEN54; TSGA10; TSSK6; TSTD2.
NRF1 controls expression of TTLL4; TUBA1B; TUBG1; TUBG2; TUBGCP4; TULP3; TXNDC9; TXNL1; TYW1; U2AF1L4; U2AF2; UBA52; UBAC2; UBE2D3; UBE2K; UBE2M; UBE4A; UCHL3; UGGT2; UPF2; UQCC2; UQCR10; UQCRC1; UROS; USF2.
NRF1 controls expression of USO1; USP37; UTP18; UXS1; VASH1; VAT1; VAV3; VCPIP1; VIS1; VPS13B; VPS13C; VPS26B; VSNL1; WAC; WDFY2; WDHD1; WDR12; WDR20; WDR35; WDR44; WDTC1; WNK1; WNT5A; XPO5; XRCC1.
NRF1 controls expression of YEATS4; YIPF2; YIPF5; YWHAE; ZBTB17; ZBTB4; ZBTB5; ZC2HC1C; ZC3H14; ZC3H8; ZCCHC7; ZCWPW1; ZDHHC12; ZEB2; ZFAND3; ZFP91; ZFYVE16; ZGRF1; ZMYM2; ZMYM4; ZMYM6; ZMYND10; ZNF12; ZNF2; ZNF248.
NRF1 controls expression of ZNF281; ZNF286A; ZNF287; ZNF322; ZNF382; ZNF428; ZNF454; ZNF576; ZNF638; ZNF644; ZNF646; ZNF668; ZNF692; ZNF770; ZNHIT1; ZSCAN29.
NRF1 has its expression controlled by AHR; ATF1; FOXJ2; GTF3A; HIF1A; HNF1A; HSF1; MAZ; MEIS1; MTF1; MYB; MYOD1; PAX5; SP1; STAT5A; TCF3; TFCP2; ZEB1.